Schwann cell proliferation
Macaca mulatta, Gene Ontology annotations

The multiplication or reproduction of Schwann cells, resulting in the expansion of their population. Schwann cells are a type of glial cell in the peripheral nervous system.

Identifier: GO:0014010
Parent terms: is a glial cell proliferation
Aspect: biological process
Evidence codes: IEA electronic annotation

Genes annotated directly (1):
- NF2 (NF2, moesin-ezrin-radixin like (MERLIN) tumor suppressor): involved in, IEA
